pentose-phosphate shunt
Aspergillus nidulans FGSC A4, Gene Ontology annotations

The metabolic process in which glucose-6-phosphate is oxidized to form carbon dioxide (CO2) and ribulose 5-phosphate, coupled to reduction of NADP+ to NADPH; ribulose 5-P then enters a series of reactions that can yield biosynthetic precursors (ribose-5-phosphate and erythrose-4-phosphate) and glycolytic intermediates (fructose-6-phosphate and glyceraldehyde-3-phosphate).

Identifier: GO:0006098
Synonyms: hexose monophosphate pathway; pentose phosphate pathway; pentose phosphate shunt; pentose-phosphate pathway
Parent terms: is a NADPH regeneration; is a glucose 6-phosphate metabolic process
Child terms with annotated genes: pentose-phosphate shunt, oxidative branch (6); pentose-phosphate shunt, non-oxidative branch (5)
Aspect: biological process
Evidence codes: IBA biological aspect of ancestor; IEA electronic annotation; IMP mutant phenotype

Genes annotated directly (5):
- ANIA_00240 (sedoheptulose-7-phosphate:D-glyceraldehyde-3-phosphate transaldolase TAL1): involved in, IEA | acts upstream of or within, IMP PMID:4591946
- ANIA_03641 (gluconokinase gukA): involved in, IBA; IEA
- ANIA_08551 (transketolase family protein): involved in, IBA
- ANIA_08935 (transketolase family protein): involved in, IBA
- tktA (transketolase TKL1): involved in, IBA; IEA

Genes annotated directly: involved in, IEA (7):
ANIA_03954, ANIA_08792, gsdA, AN10233, ANIA_00285, ANIA_07588, ANIA_02440

Further genes annotated to more specific terms (3):
creA, ANIA_06113, ANIA_09443
